Oncostatin M Signaling Pathway
Homo sapiens, miEAA, miRPathDB WikiPathways mature

microRNAs (123):
hsa-let-7a-3p, hsa-let-7b-3p, hsa-let-7f-1-3p, hsa-let-7f-2-3p, hsa-miR-100-5p, hsa-miR-101-3p, hsa-miR-105-5p, hsa-miR-106a-5p, hsa-miR-1178-3p, hsa-miR-1183, hsa-miR-1185-1-3p, hsa-miR-1185-2-3p, hsa-miR-124-3p, hsa-miR-1255a, hsa-miR-1255b-5p, hsa-miR-125a-5p, hsa-miR-125b-5p, hsa-miR-126-3p, hsa-miR-1268a, hsa-miR-1268b, hsa-miR-128-3p, hsa-miR-132-3p, hsa-miR-134-5p, hsa-miR-138-5p, hsa-miR-139-5p,
hsa-miR-140-5p, hsa-miR-141-3p, hsa-miR-142-5p, hsa-miR-143-3p, hsa-miR-145-5p, hsa-miR-146a-5p, hsa-miR-148a-3p, hsa-miR-152-3p, hsa-miR-155-5p, hsa-miR-16-5p, hsa-miR-17-5p, hsa-miR-181a-5p, hsa-miR-181b-5p, hsa-miR-182-3p, hsa-miR-184, hsa-miR-196b-3p, hsa-miR-196b-5p, hsa-miR-199a-3p, hsa-miR-199a-5p, hsa-miR-19a-3p, hsa-miR-200a-3p, hsa-miR-200b-3p, hsa-miR-200c-3p, hsa-miR-203a-3p, hsa-miR-205-5p,
hsa-miR-206, hsa-miR-20b-5p, hsa-miR-21-5p, hsa-miR-212-3p, hsa-miR-22-3p, hsa-miR-221-3p, hsa-miR-223-3p, hsa-miR-224-5p, hsa-miR-23b-3p, hsa-miR-27a-3p, hsa-miR-27b-3p, hsa-miR-28-3p, hsa-miR-28-5p, hsa-miR-299-5p, hsa-miR-29a-3p, hsa-miR-29b-1-5p, hsa-miR-29b-3p, hsa-miR-300, hsa-miR-30a-5p, hsa-miR-30b-5p, hsa-miR-30c-5p, hsa-miR-30d-5p, hsa-miR-30e-5p, hsa-miR-3134, hsa-miR-33a-5p,
hsa-miR-33b-5p, hsa-miR-34a-5p, hsa-miR-365a-3p, hsa-miR-3690, hsa-miR-371b-3p, hsa-miR-378a-3p, hsa-miR-381-3p, hsa-miR-3927-5p, hsa-miR-4254, hsa-miR-4286, hsa-miR-429, hsa-miR-433-3p, hsa-miR-448, hsa-miR-451a, hsa-miR-452-5p, hsa-miR-455-5p, hsa-miR-4632-3p, hsa-miR-4643, hsa-miR-4689, hsa-miR-4691-3p, hsa-miR-4789-5p, hsa-miR-487a-3p, hsa-miR-494-3p, hsa-miR-497-5p, hsa-miR-504-5p,
hsa-miR-5089-3p, hsa-miR-550a-3p, hsa-miR-5581-3p, hsa-miR-585-3p, hsa-miR-605-5p, hsa-miR-622, hsa-miR-625-3p, hsa-miR-638, hsa-miR-642b-5p, hsa-miR-663a, hsa-miR-668-3p, hsa-miR-6755-5p, hsa-miR-6759-3p, hsa-miR-6762-3p, hsa-miR-6834-5p, hsa-miR-6866-5p, hsa-miR-6883-3p, hsa-miR-7-1-3p, hsa-miR-7-5p, hsa-miR-8060, hsa-miR-892b, hsa-miR-9-3p, hsa-miR-98-3p
